Organism: Homo sapiens
Source: Harmonizome dataset Pathway Commons Protein-Protein Interactions
Set type: interacting protein
Association: protein-protein associations from low-throughput or high-throughput protein-protein interaction data
Measurement: association by data aggregation

Genes (1325):
AAK1, AAMP, AARS1, ABAT, ABCE1, ABCF1, ABHD10, ACAA1, ACACA, ACAD9, ACADM, ACAT1, ACLY, ACO2, ACOT13, ACOX1, ACP1, ACSM3, ACTA2, ACTB, ACTBL2, ACTC1, ACTN1, ACTN4, ACTR2,
ACTR3, ADAMTSL4, ADAR, AFDN, AGFG1, AGL, AGO1, AGO2, AGO3, AHCY, AHNAK, AHSA1, AIFM1, AIMP2, AK2, AKR1C1, AKR7A2, ALB, ALDH18A1, ALDH1B1, ALDH2, ALDH3A2, ALDH9A1, ALDOA, ALDOC,
ALYREF, AMPD1, ANK2, ANKFY1, ANKHD1, ANKRD17, ANP32A, ANP32B, ANXA1, ANXA2, ANXA4, ANXA5, ANXA7, AP2A1, AP2A2, AP2B1, AP2M1, AP2S1, AP3D1, APEX1, APOBEC3B, APOBEC3C, APOE, APRT, ARCN1,
ARF1, ARF3, ARF5, ARF6, ARG1, ARHGAP1, ARHGEF1, ARL2, ARPC3, ARPC4, ASB12, ASB3, ASNS, ATAD3A, ATG16L1, ATG3, ATG4A, ATG4B, ATG7, ATIC, ATP1A1, ATP2A2, ATP5F1A, ATP5F1B, ATP5F1C,
ATP5ME, ATP5MG, ATP5PO, ATP6V1A, ATP6V1B2, ATP6V1G2, ATXN2L, AZGP1, BAG2, BAG4, BAG6, BASP1, BCKDHA, BCL2L2-PABPN1, BEND5, BLVRB, BMP2K, BOLA2, BRIX1, BROX, BTF3, BUB3, BYSL, BZW1, BZW2,
C11orf58, C18orf32, C1QBP, CACYBP, CAD, CALM1, CALML5, CALR, CAND1, CANX, CAP1, CAPN1, CAPNS1, CAPRIN1, CAPZA1, CAPZB, CARM1, CAT, CBL, CBR1, CBR3, CBX3, CCAR1, CCT2, CCT3,
CCT4, CCT5, CCT6A, CCT7, CCT8, CD2AP, CDC5L, CDC73, CDK1, CDK2, CDK4, CDK5, CDSN, CELF2, CFL1, CHCHD3, CHD4, CHMP2A, CHMP4B, CHTOP, CIRBP, CIZ1, CKAP4, CKAP5, CKB,
CLIC1, CLIC2, CLIC5, CLINT1, CLNS1A, CLTA, CLTB, CLTC, CLTCL1, CLU, CMBL, CNBP, CNDP2, CNN2, CNOT1, COASY, COMT, COPA, COPB1, COPE, COPG1, CORO1B, CORO1C, COXFA4, CPNE1,
CPS1, CPSF6, CPSF7, CRKL, CS, CSE1L, CSNK1A1, CSNK2A1, CSNK2A2, CSNK2B, CSTA, CSTB, CTPS1, CTSA, CTSD, CTSH, CTTN, CUL1, CUL3, CYP2C8, CYP4Z2P, DAB2, DAGLB, DAP3, DARS1,
DAZAP1, DBN1, DCD, DCPH1, DDB1, DDOST, DDX1, DDX17, DDX18, DDX20, DDX21, DDX24, DDX39B, DDX3X, DDX42, DDX47, DDX5, DDX6, DECR1, DENND3, DGAT2L7P, DHX15, DHX16, DHX29, DHX30,
DHX36, DHX8, DHX9, DIAPH1, DIMT1, DLAT, DLD, DLST, DNAJA1, DNAJB1, DNAJC10, DNAJC7, DNM1L, DNM2, DNMT1, DOCK7, DOK1, DOK7, DPF2, DRG1, DSC2, DSG1, DSG4, DSP, DTD1,
DUT, DYNC1H1, DYNC1LI1, EBNA1BP2, ECH1, ECPAS, EDC4, EEF1A1, EEF1A1P5, EEF1A2, EEF1B2, EEF1D, EEF1E1, EEF1G, EEF2, EFTUD2, EIF2AK2, EIF2S1, EIF2S2, EIF2S3, EIF3A, EIF3B, EIF3C, EIF3D, EIF3E,
EIF3F, EIF3I, EIF3K, EIF3L, EIF4A1, EIF4A3, EIF4E, EIF4G1, EIF4G2, EIF4G3, EIF4H, EIF5, EIF5A, EIF5A2, EIF5AL1, EIF5B, ELAVL1, EMD, EMG1, ENO1, ENO2, EPB41, EPDR1, EPN1, EPPK1,
EPRS1, EPS15, EPS15L1, ERH, ERLIN1, ERLIN2, ERO1A, ERP29, ESD, ESYT1, ESYT2, ETF1, ETFA, EWSR1, EXOSC2, EXOSC3, EXOSC9, EZR, F7, F8, FAM91A1, FARSB, FASN, FAU, FBL,
FDFT1, FEN1, FERMT2, FERMT3, FIS1, FKBP10, FKBP1A, FKBP4, FLCN, FLG2, FLNA, FLNB, FLNC, FLOT1, FLOT2, FN1, FNIP1, FOXK1, FOXK2, FSCN1, FTO, FTSJ3, FUBP1, FUBP3, FUS,
FYCO1, G3BP1, G3BP2, G6PD, GABARAP, GABARAPL1, GABARAPL2, GALE, GALK1, GANAB, GAPDH, GAR1, GARS1, GART, GCN1, GDI2, GFAP, GFM1, GLB1, GLRX3, GLUD1, GM2A, GMDS, GMPS, GNAI3,
GNB1L, GOLGA7, GOT1, GP1BB, GPC6, GPI, GPX4, GRB2, GRWD1, GSN, GSTK1, GSTO1, GSTP1, GTF2B, GTF2I, GTF3C3, GTF3C4, GTPBP4, GUCY2F, GYG1, GYS1, H1-1, H1-10, H1-2, H1-4,
H1-5, H1-6, H2AC1, H2AC4, H2AX, H2AZ2, H2BC11, H2BC12L, H2BC13, H2BC21, H3-4, H4C6, HACD3, HADHA, HADHB, HBA2, HBE1, HBG1, HBG2, HBZ, HDAC1, HDAC5, HDHD5, HEATR1, HEBP2,
HEXA, HIBCH, HIP1, HIP1R, HK2, HMGA1, HMGB1, HMGB2, HNF4G, HNRNPA0, HNRNPA1, HNRNPA2B1, HNRNPA3, HNRNPAB, HNRNPC, HNRNPCL1, HNRNPD, HNRNPDL, HNRNPF, HNRNPH1, HNRNPH2, HNRNPH3, HNRNPK, HNRNPL, HNRNPM,
HNRNPR, HNRNPU, HNRNPUL1, HNRNPUL2, HP1BP3, HPRT1, HSD17B10, HSD17B4, HSP90AA1, HSP90AA2P, HSP90AB1, HSP90AB2P, HSP90B1, HSPA1B, HSPA1L, HSPA4, HSPA4L, HSPA5, HSPA6, HSPA7, HSPA8, HSPA9, HSPB1, HSPD1, HSPE1,
HSPG2, HSPH1, HUWE1, HYOU1, IARS1, IDH1, IDH2, IDI1, IGF2BP1, IGF2BP2, IGF2BP3, IGF2R, IGHG1, IGHG2, IGHM, IGKV1-5, ILF2, ILF3, ILK, IMMT, IMPDH2, INPP4B, INPPL1, IPO4, IPO5,
IPO7, IQCB1, IQGAP1, IQGAP2, IQSEC1, IRGQ, IRS4, ISG15, IST1, ITGA4, ITGA5, ITGAV, ITGB1, ITSN2, JUP, KANK2, KARS1, KBTBD6, KEAP1, KHDRBS1, KHSRP, KIDINS220, KIF2C, KLHL12, KPNA2,
KPNB1, KRT1, KRT10, KRT13, KRT14, KRT16, KRT17, KRT18, KRT19, KRT2, KRT24, KRT27, KRT3, KRT31, KRT33B, KRT35, KRT4, KRT5, KRT6A, KRT6B, KRT6C, KRT71, KRT75, KRT76, KRT77,
KRT78, KRT8, KRT80, KRT82, KRT85, KRT9, KYAT3, KYNU, LANCL1, LARP1, LARS1, LASP1, LCP1, LDHA, LDHB, LETM2, LGALS1, LGALS3BP, LGALS7B, LGMN, LIN7A, LMNA, LMNB1, LONP1, LRBA,
LRPPRC, LRRC15, LRRC47, LRRC59, LSM12, LSM2, LSM3, LTV1, LUC7L2, LYAR, LYPLA1, LYPLA2, MACF1, MACROD1, MACROH2A1, MAP1A, MAP1B, MAP1LC3A, MAP1S, MAP4, MAP7D1, MAPK1, MAPK13, MAPRE1, MARCKS,
MARK2, MARS1, MAT2A, MATR3, MBNL1, MCCC2, MCM2, MCM3, MCM4, MCM5, MCM6, MCM7, MDH1, MDH2, MDM2, MDN1, MED14, MEMO1, MIF, MOGS, MOV10, MPP1, MPP2, MRPL13, MRPL19,
MRPL43, MRPS11, MRPS14, MRPS22, MRPS23, MRPS28, MRPS34, MRPS6, MRTO4, MSH6, MSI2, MSN, MTAP, MTHFD1, MTHFD1L, MTPN, MTREX, MYBBP1A, MYCBP2, MYH10, MYH14, MYH9, MYL12B, MYL4, MYL6,
MYO18A, MYO1B, MYO1C, NAA15, NAA38, NACA, NAP1L1, NAP1L4, NAPA, NAPG, NARS1, NASP, NAT10, NAXE, NBR1, NCBP1, NCF2, NCOA5, NCOA7, NDUFA2, NDUFA5, NDUFA9, NDUFS1, NDUFS3, NDUFV2,
NECAP2, NEDD4, NEDD8, NEK1, NEK9, NFKB1, NHERF1, NHP2, NIF3L1, NIPSNAP1, NIPSNAP2, NIT2, NME1, NME2, NOC3L, NOM1, NONO, NOP2, NOP56, NOP58, NPEPPS, NPM1, NQO1, NR4A1, NSDHL,
NSMAF, NSUN2, NTPCR, NUCLEOLIN, NUDC, NUDT1, NUDT21, NUMA1, NUP155, NUP205, NUP210, NUP214, NUP88, NUP93, NXF1, OAT, OLA1, OPA1, ORM2, OTUB1, OXSR1, P3H1, P4HA2, P4HB, PA2G4,
PABPC1, PABPC4, PABPN1, PACS1, PAFAH1B2, PAFAH1B3, PAICS, PAIP2, PARP1, PAXIP1, PCBD1, PCBP1, PCBP2, PCBP3, PCK2, PCM1, PCMT1, PCNA, PDAP1, PDCD10, PDCD5, PDCD6, PDCD6IP, PDHA1, PDHB,
PDIA3, PDIA4, PDIA6, PDLIM5, PDXK, PEBP1, PEF1, PELP1, PES1, PFAS, PFDN2, PFKL, PFKP, PFN1, PFN2, PGAM1, PGAM2, PGAM4, PGAM5, PGK1, PGM2, PHB1, PHB2, PHF5A, PHGDH,
PI4KA, PICALM, PIK3CA, PIK3R2, PIN1, PIP, PITRM1, PKLR, PKM, PKP1, PLCB3, PLEC, PLOD1, PLOD3, PLRG1, PLS3, PMVK, PNP, POF1B, POFUT1, POFUT2, POLR1C, POLR2A, POLR2C, POLR2E,
PPA1, PPARD, PPIA, PPID, PPIH, PPIL1, PPP1CA, PPP1CB, PPP1CC, PPP2CA, PPP2R1A, PPP2R2B, PPP2R2D, PPP3CB, PPT1, PRDX1, PRDX2, PRDX3, PRDX4, PRDX5, PRKAR2A, PRKCB, PRKCI, PRKCSH, PRKD1,
PRKDC, PRMT1, PRMT5, PRPF19, PRPF3, PRPF38B, PRPF39, PRPF4, PRPF6, PRPF8, PRPH, PRPS2, PRRC2C, PRXL2A, PSMA1, PSMA2, PSMA3, PSMA4, PSMA5, PSMA6, PSMA7, PSMB1, PSMB2, PSMB3, PSMB4,
PSMB5, PSMB6, PSMC1, PSMC3, PSMC5, PSMC6, PSMD11, PSMD12, PSMD13, PSMD2, PSMD6, PSMD9, PSME3, PSMG1, PSMG2, PSPC1, PTBP1, PTGES2, PTGES3, PTMA, PTPN11, PTPN23, PUF60, PUM1, PURA,
PUS1, PWP1, PYCR1, PYGB, PYGL, QARS, QKI, QPCT, RAB10, RAB11B, RAB11FIP5, RAB15, RAB1A, RAB33B, RAB35, RAB39A, RAB5C, RAB7A, RAC1, RAC2, RACK1, RAD52, RAE1, RALY, RAN,
RANBP1, RANBP2, RANBP6, RANGAP1, RAP1B, RAP2B, RAP2C, RARA, RARS1, RASSF1, RASSF5, RAVER1, RBBP4, RBBP6, RBM12, RBM12B, RBM14, RBM15, RBM15B, RBM22, RBM28, RBM3, RBM34, RBM39, RBM4,
RBM4B, RBMX, RBMXL2, RCBTB1, RCC1, RCC2, RCN2, RDX, RFC1, RFC2, RFC4, RHOA, RMDN1, RNH1, RNPS1, RO60, RPA1, RPA2, RPA3, RPL10, RPL10A, RPL10L, RPL11, RPL12, RPL13,
RPL13A, RPL14, RPL15, RPL17, RPL18, RPL18A, RPL19, RPL21, RPL22, RPL23, RPL23A, RPL24, RPL26, RPL27, RPL27A, RPL28, RPL29, RPL3, RPL30, RPL31, RPL32, RPL34, RPL35, RPL35A, RPL36,
RPL38, RPL4, RPL5, RPL6, RPL7, RPL7A, RPL8, RPLP0, RPLP1, RPLP2, RPN1, RPN2, RPS10, RPS11, RPS13, RPS14, RPS15, RPS15A, RPS16, RPS17, RPS18, RPS19, RPS2, RPS20, RPS21,
RPS23, RPS24, RPS25, RPS26, RPS27, RPS28, RPS3, RPS3A, RPS4X, RPS5, RPS6, RPS7, RPS8, RPS9, RPSA, RPTN, RRP1, RSL1D1, RSU1, RTCB, RTRAF, RUVBL1, RUVBL2, S100A11, S100A16,
S100A4, S100A7, S100A8, S100A9, SAFB, SAFB2, SAMHD1, SAR1A, SAR1B, SARS1, SART3, SCAP, SCRIB, SDCBP, SDHA, SDHB, SEC13, SEC22B, SEC23A, SEC23B, SEC24A, SEC24B, SEC24C, SEC31A, SEC61A1,
SEC61B, SEPTIN2, SEPTIN7, SEPTIN9, SERBP1, SERPINB13, SERPINB2, SERPINB3, SERPINB4, SERPINH1, SET, SF1, SF3A1, SF3A3, SF3B1, SF3B3, SF3B4, SFN, SFPQ, SHMT2, SIN3A, SIPA1, SLC25A1, SLC25A13, SLC25A3,
SLC25A5, SLC25A6, SLC2A1, SLC3A2, SLIRP, SMAP2, SMARCA4, SMARCA5, SMARCB1, SMARCC1, SMARCC2, SMC1A, SMCHD1, SNAP23, SND1, SNRNP200, SNRNP27, SNRNP70, SNRPA, SNRPA1, SNRPB, SNRPC, SNRPD1, SNRPD2, SNRPD3,
SNRPE, SNRPF, SNRPG, SNU13, SNX3, SOD2, SPTAN1, SPTBN1, SQSTM1, SRI, SRM, SRP14, SRP9, SRPX, SRRM2, SRRT, SRSF1, SRSF10, SRSF11, SRSF2, SRSF3, SRSF4, SRSF5, SRSF6, SRSF7,
SRSF9, SSB, SSBP1, SSR4, SSRP1, SSU72, ST13, STAT5B, STAU1, STBD1, STIP1, STK3, STK4, STMN1, STOM, STON2, STRAP, STRBP, STX4, STXBP3, SUB1, SUCLG2, SUMF2, SUMO4, SUPT16H,
SUPT5H, SYK, SYNCRIP, SYNE1, TAF15, TAGLN2, TARDBP, TARS1, TBC1D15, TBC1D2B, TCERG1, TCP1, TECR, TENM3, TERF1, TERF2IP, TEX10, TF, TFAM, TFG, TFRC, TGM1, TGM2, TGM3, THOC6,
TIA1, TIAL1, TIMM44, TIMM50, TIMM9, TK1, TKT, TLN1, TMC1, TMED10, TMEM160, TMPO, TMX1, TNPO1, TNPO2, TNRC6B, TOMM34, TOP1, TOP2A, TOR1A, TOR1B, TPI1, TPM1, TPM3, TPR,
TRA2A, TRAP1, TRIM21, TRIM25, TRIM28, TRIM41, TRIM45, TSLIG3A, TSR2, TTBK2, TTC9C, TTLL12, TUBA1A, TUBA1B, TUBA1C, TUBA3C, TUBA4A, TUBB, TUBB1, TUBB2A, TUBB3, TUBB4B, TUBB6, TUFM, TUT4,
TXN, TXNDC12, TXNDC5, TYMS, U2AF1, U2AF2, U2SURP, UBA1, UBA5, UBA52, UBAP2L, UBC, UBE2L3, UBE2M, UBE2N, UBL5, UCHL5, UCK2, UGDH, UNC80, UPF1, USP15, USP39, UTP18, VAMP8,
VAPA, VARS1, VASP, VAT1, VCAM1, VCL, VCP, VDAC1, VDAC2, VIM, VPS26A, VPS28, VPS35, VPS45, VSIG8, VTA1, VTN, WBP2, WDR1, WDR11, WDR36, WDR45B, WDR5, WDR62, WDR77,
XPO1, XPO5, XRCC5, XRCC6, XRN2, YAE1, YARS1, YBX1, YBX3, YES1, YLPM1, YTHDC2, YTHDF2, YWHAB, YWHAE, YWHAG, YWHAH, YWHAQ, YWHAZ, ZCCHC8, ZNF326, ZNF638, ZNFX1, ZW10, ZYX

Gene list: PRDX6
peroxiredoxin 6. The protein encoded by this gene is a member of the thiol-specific antioxidant protein family. This protein is a bifunctional enzyme with two distinct active sites. It is involved in redox regulation of the cell; it can reduce H(2)O(2) and short chain organic, fatty acid, and phospholipid hydroperoxides. It may play a role in the regulation of phospholipid turnover as well as in protection against oxidative injury. [provided by RefSeq, Jul 2008] (NCBI Entrez Gene Database, 9588)
Link: http://www.ncbi.nlm.nih.gov/gene/9588
